# BARHL2 (BarH like homeobox 2)

Organism: Homo sapiens
Source: ChEA3 tissue library, colon
Content: genes co-expressed with the factor in samples of this tissue

Co-expressed genes (300):
EPHA8, TMEM183AP1, GTF2IP6, CTAG2, HOXC12, KCNH7, RP11-17M15.4, SYT9, RP11-810K23.10, NF1P7, RP11-810K23.7, LRATD2, RP11-536C10.20, OR2H5P, MED15P1, LA16C-60G3.8, AL022345.7, RP11-1021O19.2, LRRC63, KRT37, KNOP1P3, KRTAP19-3, SMR3B, HOXC11, NXPH1,
RP11-810K23.9, NF1P4, RPL13AP, ELAVL2, FNDC3CP, MAGEA6, AC003958.1, KRT41P, TUB, RP11-536C10.9, GAPDHP22, MANSC4, GLP1R, WIF1, LRRN3, SLAIN1, LIX1, FAM81A, CTC-412M14.6, TMX4, OR2H2, RPS15AP36, MAGEA13P, MTCO2P16, OR7M1P,
TENM2, AC017079.3, CTC-235G5.2, RIMS4, RP11-501C14.7, MTATP6P16, DPY19L2P5, MAGEA12, GPC4, ST6GALNAC4P1, DSG1, IFIT1P1, FXYD6P2, HSD3BP1, ADCY1, RBM11, AK4P5, LIMS1, ANP32E, ENSA, STXBP1, NUDT11, COX7A2P1, PPM1E, AC073415.2,
FOXG1, RPLP0P1, C1orf105, BNIP3P17, HDGFL1, VAX1, HDC, COL26A1, LA16C-4G1.4, RP11-496I2.7, AK4P3, RP11-536C10.15, RP11-38J22.2, DLX1, HNRNPA1, CTD-2008P7.5, AL022345.10, ILDR2, CDX2, RP11-703I16.2, RP11-325P15.1, RP11-168A11.4, RP11-326L17.1, RP1-149A16.16, AC005682.6,
LA16C-60G3.5, RP11-536C10.5, TFAP2B, WDR38, FAM47DP, ELOVL2, SCML2, PRPF3, DBIP2, RPRM, PODXL2, LOC102724560, TUBB8P4, SLC25A24P2, CU104787.1, SNAP25, FREM2, RPL23AP76, VN1R71P, NF1P6, AMER1, RP11-536C10.10, AC017104.4, DNM1P49, NANOGNBP3,
ATPAF1, CSAG4, STK38L, SPACA1, RP11-580J4.1, RP11-146E13.5, SSTR4, PLAAT1, RP4-597N16.1, RP5-874C20.7, PHB1P5, NPVF, RP11-576C12.1, RPS11P1, GOLPH3L, CTC-471J1.10, CYP4F27P, CTB-161M19.1, RPL12P30, SV2A, RP11-50D9.4, HAO2, UBE2U, ALX1, LMX1A,
OR4N1P, HERC2P11, DSPP, EEF1A1P39, AP001331.1, PHB1P6, HOXC13, AC114776.1, VN1R108P, GYS2, RP11-258C19.4, FTLP12, AC004383.3, PCNPP1, RADX, MREGP1, KRTAP19-5, SNX18P2, HS6ST2, RP11-131M6.1, RP11-296E7.1, AC171558.1, KRT32, IGLVIVOR22-1, RP11-241F15.10,
RP11-115N12.1, CSAG1, RUMY4, TARS2, RP11-447H19.2, RP11-496I2.4, PYDC2, GPR179, AC073850.6, CHML, UBXN7, CT55, SUV39H1, CT45A11P, MZT1, LA16C-60G3.6, RP11-294C11.3, BSNDP2, PRMT6, ESD, SLCO5A1, DACH2, PPP3R1, CHST10, LDHA,
ASPNAT, SLC25A6P5, KRT35, RP11-263C24.3, ATP11C, EPB41, MCF2, KRT38, AC243790.1, RP11-370I10.4, CLCP2, NUP58P1, SOX14, RP11-166N6.1, PLAG1, RP11-51F16.9, RAB38, SLC1A3, IRX5, AR, CAVIN4, RRH, SPIN4, MZT1P2, AC021106.1,
UCHL1, CNTF, NRG4, PKIA, DCAF4L1, RP11-290L7.3, GINS1, KLHL13, KPNA3, MAP7D2, BAGE5, MAGEA3, EFHD1, SOX5, RP11-20I23.1, RP11-54D18.2, FNDC8, RP5-935K16.2, CENPL, MED15P6, HUS1B, RP11-703I16.3, SMC1A, RP4-714D9.4, BARX1,
PKMP3, NPIPA2, MAGEB6, HCRTR2, RP3-336K20__B.2, ADAD1, E2F7, BLMH, TRPC3, AP002414.1, RP11-565J7.1, CTD-2008P7.6, KRT39, LDHB, RP11-573D15.1, PSKH2, BORA, FAM171B, GNL3LP1, RP11-243J16.8, KB-1433G4.1, AC006987.4, RP11-216L13.21, RBM8A, SAP18P1,
ZNF300, NRN1, NUDT5, NDUFB1P2, UQCRHP4, RP11-427P5.3, ADAM11, CS, XPOT, AC092159.1, RP11-294C11.11, RP11-460N20.7, SPAG17, GABRA2, GRB14, RP11-536P16.2, BSNDP1, SMCO1, MPP4, HOXD13, NEFL, METTL9, RP3-435K13.1, PTGES3, RFC3
